Diabetic Autonomic Neuropathy
Homo sapiens, DisGeNET, all sources

UMLS: C0271686
Class: Disease or Syndrome

Score 0.3 or more (14):
- CASP3 (caspase 3)
- CAT (catalase)
- CHRM2 (cholinergic receptor muscarinic 2)
- GRM5 (glutamate metabotropic receptor 5)
- HGF (hepatocyte growth factor)
- INSR (insulin receptor)
- LEPR (leptin receptor)
- MME (membrane metalloendopeptidase)
- MMP2 (matrix metallopeptidase 2)
- MMP9 (matrix metallopeptidase 9)
- NTF3 (neurotrophin 3)
- SGK1 (serum/glucocorticoid regulated kinase 1)
- TGFB1 (transforming growth factor beta 1)
- TLR4 (toll like receptor 4)
